ovary (part 1 of 2)
Homo sapiens, Harmonizome dataset GTEx Tissue Gene Expression Profiles

One of the typically paired essential female reproductive organs that produce eggs and in vertebrates female sex hormones. (BRENDA Tissue and Enzyme Source Ontology, BTO_0000975)

Set type: tissue
Association: gene-tissue associations by differential expression of gene across tissues
Measurement: gene expression by RNA-seq

High expression (3176):
CHST7, ST13P19, PABIR3, RPL5P1, RPL5P4, NOBOX, RPL7A, RPS24, RPS25, RPS23, RPS20, RPL5, HNRNPA1L3, STT3B, WFIKKN2, ZP4, DCAF8L2, MIR4426, PADI6, NLRP4, RPL37, RPL31, MMP21, SNRPGP10, RPL24P2,
RPL24P4, RPL38, RPS7P11, RPS11P5, RPL5P34, FOXR1, MIR1257, DRC9, RPL21P28, RPS7P10, NPM1, RPS23P8, RPL41, RPS16, RPL14, UBXN8, RPS7P1, FAU, PIWIL3, RPL7AP30, RPL14P1, OOSP2, MIR571, DANCR, RPS7,
RPS3, RPL23, PHF10, RPL7AP11, NMNAT3, FSHR, ELK1, RACK1, JMY, RPL35A, RPS8, RPL19, NPM1P27, EML5, PRMT9, SIGLEC16, JOSD1, EIF3L, PHB2, ST13P5, RPL37A, RPL26, ST13P15, RPL8, RPL15P3,
ST13P6, NLRP5, MSH6, ST13P4, RPL17, RPL3, RPL7AP6, RPL32, HNRNPA1, ST13P18, RPS11, RPS3AP25, HNRNPA1P7, RPL23A, FN3KRP, KHNYN, UXT, VLDLR, CCNB1IP1, RPL13AP5, METAP1D, SNHG32, RPS6, PPT2, RPL30,
RPL6, ST13, RPL18, RPS9, OBSL1, PHF6, RPL11, RPL6P27, RPL3P4, RPL15, ST13P3, RPL21, TOMM7, OR52V1P, DPPA3, POLDIP3, RPS3AP6, SNAP47, EIF2S3, IGBP1, RPL7, CDK15, ZNF141, RPL13A, RPL7AP31,
FAUP1, RPL24, RPS27, TFRC, RPS27A, RPL13, GALNT10, FPGS, LRRC17, RPS13, RPS21, RPS12, EIF4B, SMC5, RPL39P3, RPL29, TSHZ1, AMER1, RPS15, EIF3F, RPS4X, VPS51, DDX27, JTBP1, RPL36,
SESN2, RPL10A, IMPDH2, EIF3G, RPS15A, RPL22, PRKCSH, EIF4BP6, PRPS2, TUBG1P, CDIPT, SIGLEC11, RPL36AL, RPL4P4, DUBR, GBGT1, RBP1, CACTIN-AS1, RPL17P50, GSTM3, RPL9, LRP3, HSD17B1, ZNF66, RPS14,
NSA2, RPL34, RPL29P11, SCML1, ST13P13, ZNF70, RPL13AP25, RPL10AP6, TBPL2, CPZ, NPM1P6, NAXD, RPL41P2, MCC, CPSF6, EIF4BP3, NAP1L1, LHX9, RPL10, RPS15AP1, CRYGD, KLHDC8A, ASIP, GSTM5, IGHVIII-76-1,
EPCIP-AS1, RBMX, CACTIN, DPPA3P1, EEF1A1P13, RPS3AP5, ING1, RPS3A, RPL19P12, RPS5, RPL7AP10, CHD1, EEF1A1P19, LYSMD1, GLI2, RPL4, RPL32P26, ROBO3, RPL35P5, TAF4, PEG3, RPS3AP26, TMEM18, RBM12B, RHOXF2B,
MORF4L2-AS1, LIN37, HSP90AB1, CDH23, RNF17, ZNF765, RPSA, RPL35P1, EIF3H, EEF1A1, ATP1B3-AS1, RSL24D1P2, ZP3, EIF3E, CTU1, SLC25A6, SNHG6, WIPF3, RPAP3, NYNRIN, FAM106A, MAGEB2, OR4N3P, NPM1P39, EIF3M,
BTF3, KCNQ1-AS1, HERPUD2, FBXO21, CLSTN2, RPS10, H1-7, RPL27A, MARCKSL1, DCAF8, EIF3FP3, KAT8, ZFAS1, ZNF32-AS2, PROK1, RPL23P8, RPS20P14, RPL12, H2BP1, HNRNPA3P9, UFSP2, RPS2P5, CIZ1, COMMD6, HNRNPA1P10,
TSLIG2, CCT4, ARX, UBE2Q2P1, NOP53, RPLP2, RPL35, RPL37P2, FBL, INSL3, ZNF555, SLC25A17, GSTM2P1, GOLGA6L5P, RPL4P5, GAPDHP72, AHCY, ZNF630-AS1, RPL21P11, THOC7-AS1, TRMT44, EEF1D, HS3ST1, KDELR1, ZIM2,
SIMC1, TMSB15B, ZNF609, CCDC27, NONO, GAS5, RPL18A, SNHG29, RSL1D1, CASP9, TRIM28, LDHAL6A, HNRNPUP1, RTL9, PCID2, SAP30L-AS1, EIF4BP7, ZNF181, USP36, SRP68P2, RPSAP14, RPL18AP3, RPL13P12, LPAR4, TMEM98,
MVB12A, C12orf57, NR4A2, HNRNPA1P53, SNRNP200, UBE2I, PLD6, DEPDC5, OR52B6, LL0XNC01-116E7.2, MORF4L2, ACTL8, SOX4, SF3A1, BCAR4, LDB1, AAMP, MOB3B, DENND5B, RPSAP15, LSM14B, ZNF788P, ZNF395, CXXC1P1, ECEL1,
RFC5, DONSON, RSL24D1, CEBPD, REXO6P, TCEAL9, NLGN4X, RNF122, GREB1, NECAB3, TOPORS, TRIM4, PITPNM2, PLEKHG4, COL6A4P2, SLC10A3, HNRNPA0, TMEM221, DPPA5, TOP1MT, ANGPTL5, ZNF556, TRIB2, FAM86GP, MTRNR2L4,
RPS2, H1-8, GABPB2, RASL11B, CDAN1, EIF2D, USP37, FGFR1OP2, LCN1P1, RPS4XP11, OR11H7, DAPK1, SF3A2, RPS18, SNRPD2, RPL39, BRD7P1, EEF1A1P5, RPL10AP2, HMGB1P21, DYNLT2, ASAP3, ADAMTS16, PPM1D, MTHFR,
PTGES3, PCDHGB6, EPB41L4A-AS1, IRGQ, PPFIBP1, PRDM2, JUND, MGA, CA5BP1, EEF2, DET1, SPATA25, TMEM185A, AMMECR1-IT1, MEF2C-AS1, SMARCA2, DCAF16, ZDHHC8BP, XAB2, NRK, ZNF577, TMPO, NCKIPSD, GOLGA6L3P, KRT8P13,
CCDC39, ZNF581, LEMD1-AS1, RPS2P46, RPSAP2, RPS29, GOLGA6L4, RPS10P16, CHERP, SMDT1, HAUS1, DNM3OS, ZNF493, FUS, HNRNPU, SECISBP2, HAUS5, NPHP3-AS1, IGSF10, HNRNPA2B1, SNHG1, ASH2L, CTPS2, ZNF714, INPP5B,
ZNF410, SNX29P2, MEX3A, MAGEB10, ZNF564, GLT6D1, TAS2R46, MCCD1P1, RPL28, SYF2, XAF1, BMP15, SFR1, PFDN5, YTHDC1, PCDHGA6, PQBP1, UBXN1, ADAM24P, MIS18A, SNRPE, MIR3125, MARCHF6, INHA, SFPQ,
KHDRBS1, GNB5, ABRAXAS1, PWWP3B, RPL12P4, CLTA, FIGNL1, CCL26, NFKBIL1, RPS10P20, DPH5, TSSK1B, HYI, RPS3AP49, ADAD1, H3-3B, LINC00473, ZNF660, CDH11, CSPG4P10, BCOR, MYCBPAP, HNRNPUL1, FFAR1, KRT8P9,
OSER1-DT, FIGLA, ZMYM3, RPL27, TTC28-AS1, CCDC39-AS1, EQTN, F3, LINC00598, ADAMTS1, SNHG8, UTF1, BST2, RPLP1, WASIR1, PTPRVP, MPHOSPH8, NXPH2, DUSP5P1, MED28, EMD, C1orf35, ELP2, USP17L7, NR4A1,
C7, ARMCX4, SLC25A14P1, CEP72, CDK9, MIR656, RPS18P12, RPL35P2, RPS2P55, RSBN1, SCARNA13, RPL3P2, ZFP92, TMPO-AS1, IHO1, FLYWCH1P1, ALMS1, ZNF595, TXNL4B, BAMBI, PBX3, TYRO3, HNRNPA1P1, UBQLNL, C9orf72,
AARSD1, COQ7, CROCCP4, MZT2B, ZNF331, VWC2, PRSS37, MRPL10, CDH4, RNA5SP37, NACA3P, ZFP28, ZNF300, HNRNPDL, MTCP1, CSPG4P11, KCNT2, IGHV3-75, CSPG4P5, ZXDC, OR8S1, RLIMP1, ZNF514, ADAMTS16-DT, GOT1L1,
RTTN, RPL26P37, DDX4, KIAA1328, RESF1, NFATC4, CAMLG, CEP57, GXYLT2, SNRPEP4, FOXO3B, SMARCB1, MMP23B, SYTL4, RYK, ZNF16, SNHG5, GTF2F1, TATDN2, SNORD114-2, TXLNG, CECR7, RPL3P7, HMGN1P18, USP1,
TMEM185AP1, SNORA38B, ZSCAN20, SHPRH, ALKBH3-AS1, MINDY4, LINC00838, FOXL2, GNGT1, RPL21P131, BRD1, PTDSS2, PDCL3P6, TMEM260, AVPI1, MBTD1, ADAMTS4, SRRM1, CACNB3, PRAME, SUPT3H, BRWD3, CCDC174, BMAL1, ZNF878,
YLPM1, NACA, BAHD1, HNRNPA3P12, OR9A3P, PLA2G5, CILP2, CES5AP1, EIF4A2, COPG2, AKAP12, PGAP1, PKDCC, MED17, ZNF300P1, RSL24D1P8, PCMTD2, POLR1E, HMGB1P41, RPL41P1, LUC7L3, FAM3A, ATP5PBP1, NINL, H3C13,
TAF9BP2, HIKESHI, ALDH7A1, FOXL2NB, ZNF554, FUT2BP, NR2F2-AS1, GSTM2, RNA5SP241, SLC48A1, TRIO, PDGFRA, RBM14, PRDM5, EGFLAM-AS1, TSNARE1, RPS2P48, OR52K1, MAPK1IP1L, CEP120, PRPF8, ARMS2, PTCH2, ALMS1P1, PAQR7,
RPS3AP47, RHOBTB3, HNRNPH3, TAS2R31, TENM4, GAPDHP37, CLDN11, ASXL3, MIR199A2, SCML2, SGF29, HDGFL2, PRRC2B, HNRNPCP8, SOS1-IT1, RFNG, OR4A40P, NPM1P28, TAS2R3, VRTN, OR51B6, ZFTA, OXCT2P1, NPM1P5, TAMM41,
ESR2, TSPAN9-IT1, SP4, TM2D3, MIR186, ZNF525, VN1R81P, ENPP7P10, HNRNPA1L2, PRPF38A, PAXBP1, ZAR1, AASS, ZNF232, LINC00316, NFYA, FBXO11, RNF216P1, LINC00345, KRABD1, H2AC15, ZNF72BP, CSPG4P12, HLF, H2BP2,
TSPYL2, ACSM3, ATP5F1BP1, GLG1, POM121B, ZNF442, CCNG1, HS6ST2, CTSF, PABIR2, NXF4, ATRAID, HSPD1P11, MIR3680-1, ACTG1, MRGBP, DNMT3A, ZNF471, ENOX1, LINC00664, HAS1, TSHZ3, LINC02905, RPS19, SNORA55,
NPHP3, SGCE, PSPHP1, RPAIN, TSPYL5, GNRH2, UBE2V2P3, GDNF-AS1, BTBD2, TNFAIP3, ZNF730, ERI3-IT1, FKBP7, TTLL3, MMP23A, SMIM7, DPF3, TUBB, PDE7B, SULT1C4, KIAA1586, RRP1B, OR7E24, SNHG7, MAML1,
OR51B5, PLCXD3, CRYZP1, PPP1R26P3, C3orf22, CDC20P1, FAM149B1, SETP12, GTF2IRD2B, UCKL1, CRY2, DDX51, ATP6V0CP3, WNT2B, SSBP3, HEMK2, KPNA5, SRSF1, RNA5SP156, FBXO39, ZDBF2, WDR45B, INGX, ZNF14, TCEAL4,
NPM1P26, AHCTF1, KAT2A, WASIR2, TBC1D2B, NR2F2, SLC4A3, OR56A1, DPH6, CTF2P, CDC42P3, HCG11, GTPBP6, NUDT19P5, MIR647, VWCE, FAM161B, HNRNPA3P7, PRSS35, OR4N4, ZBED8L, WNT4, URAHP, EEF1A1P39, RSL24D1P11,
EDRF1, KAT6B, NEK9, SF1, FAM184B, KDM3B, PRR3, CFAP418, TAF4B, POLG2, ENPP7P2, ISYNA1, MORC3, ZNF665, VGLL4, MIR377, HNRNPC, RPRD2, BICD1, RANBP2, TPRKB, CCNT1, RASGRF2, TRABD2A, NOC4L,
TICAM2, B4GALT1, ARMC10, SEC14L1P1, ZNF844, RTL1, RPL21P6, TUBB8P7, HYKK, MTND4P16, TSTD2, SMG6, TVP23A, EEF1A1P6, DNAJC27, PHF14, SLC41A3, TTC28, RGS22, ZFPM2, IGHV3-76, OR4A43P, PABPC5, APBB3, DDX39BP1,
GPBP1, PABPC5-AS1, ZNF641, FUBP1, TMEM216, JMJD4, TAS2R18P, NUP35, ING2, MRPL57P7, PCDHB5, HMGN2P5, KCNV2, PCDHB15, TAF1A, TTC8, RPL12P18, TTC17, KIAA1143, ZSCAN23, RPL7AP66, MIR580, RPS7P3, PITPNA-AS1, KCNQ1OT1,
WWC3-AS1, MDK, FLRT2, PPIL4, HIC2, TSSK3, LAG3, MIR3960, IRF2BP1, CTH, ZNF274, OR4A46P, SLC7A8, KTN1-AS1, EEF1GP7, ZNF500, ZNF503, ZNF610, OR2AD1P, SDHAP2, IGFBP5, ZNF431, ZNF430, NUP133, CENPC,
OR52D1, MIR369, FIP1L1, RPLP0P6, RNA5SP165, SLC27A1, FCF1P3, BLID, MAMLD1, RSF1-IT2, SLF2, WDR75, TAS2R19, ZNF285, PHF1, SNORD15A, ABCA10, MTMR9LP, MAP4K3, HTRA3, LINC00899, MAP2K5, PCBP2, SIK1, EPCIP,
ZNF543, AGBL5-AS1, CHPF, CIRBP, ANKRD6, GFOD3P, GAPDHP46, OR52T1P, MIMT1, GATA4, SNORD58B, ZNF891, RPL32P3, PCNX4, RPL36A, TULP3, ZNF662, KANSL2, AK3P3, SDIM1, USP17L2, FHL2, ZNF496, DIPK2A, RPLP0,
ITGB3BP, RHOXF1, CICP13, ZNF511, MPL, CDKN1C, DIO3OS, SLC8B1, RPL5P17, MBD4, GATAD1, ZNF445, DHX38, FABP5P3, ANKRA2, H2BW4P, PAGR1, RPL31P50, TUBGCP3, SNRPEP2, SHLD2P2, RPL39P36, GLIPR1L2, NELFA, FBXO24,
HIC1, ADHFE1, BRS3, KATNA1, CREBZF, NIP7P3, SYNE2, RPS3P6, KRT8P39, ZNF843, KLF3, SLC6A6, TUBB7P, RPL12P9, CALM2P3, HTRA1, CSTF1, H6PD, TSPAN6, KREMEN1, DDIT4, RPL5P22, ZNF446, H3-5, ATN1,
CASC15, GK5, PNPLA7, DDX6, AMT, MIMS2, BCL7C, RPL17P26, GNA12, SNORD36A, TDRD3, NGF, DUXAP7, HP1BP3, SGCZ, SNCAIP, TAS2R50, HSPD1P5, ZNF541, CICP5, UBTFL8, WDR74, BCLAF1, ZNF618, HNRNPA1P67,
ME3, DENND5B-AS1, MIR1914, EP400, ST3GAL4, NUDT21, SLC2A3P2, RNA5SP289, RPL36AP15, HNRNPCP6, MAGEB16, MRNIP, NLGN2, DPF2, MINK1, TAS2R30, PCDHGB3, GTF2E2, CDK2, TIGD7, TIA1, CREBBP, RNA5SP18, CCDC144CP, YTHDC2,
SNORD67, SPDYA, SNORA2A, TATDN1, HELQ, AMHR2, PTPN2P2, PER1, GTF3C5, MKS1, EI24P1, EEF1B2P3, ERVMER34-1, ALMS1-IT1, AMMECR1, PRPF6, BAZ2B, DDX17, SNORA53, MAOB, SLC7A2, ZNF469, PPIL3, ZNF503-AS2, WNK3,
PLXDC1, RRP7BP, TMEM198, NEUROG1, RUSF1, CD22, UNKL, RANP4, PCDHGA8, TIMM9, NLRP11, MESTP3, RPS16P9, CEP95, LAMB2, SPDYE9, NTAQ1, EEF1AKMT2, PAGE2, SNORA36A, AKR1B1P1, SEC63, TMEM192, ZCCHC18, SNORD46,
RPL30P4, BEX3, ANKRD36BP1, NDNF, INE1, KLHDC1, SNORA11, ZNF492, ZNF346, MED28P1, MRPS17P9, LIN28A, IKZF5, FAM153B, SNORD15B, ZNF263, AKAP17A, KCTD7, ZKSCAN7, MIR4519, ABCB6, RNA5SP219, HNRNPA1P41, MIR214, ALDH7A1P1,
SIX5, GTF2IRD2P1, ZNF696, RPL6P29, SMYD4, EVC2, SEC31A, SULF2, FAM185BP, KLHDC8B, ST7L, TEX21P, PHF8, GPRASP1, ZBTB12, MZT2A, CEP290, LINC00205, ACD, KDM6A, PRR23C, ZNF607, PRRT1, COL16A1, CCDC59,
HNRNPA1P14, ZNF835, MTND1P3, ANP32D, LOC100421166, FAM186B, EIF4A2P2, NAB2, VN1R82P, CLNS1A, CDK13, OR4F21, NSD3, NDP, FAM229A, ZNF527, SLC1A7, TUT4, NPM1P11, TDRD1, PELI2, PCDHGA7, ZNF93, OLFML1, CAMK1G,
GTF2IRD2, MIR5196, SNORA15, DIRAS3, CCDC9, UBE2CP1, SLC7A15P, MIR604, COLEC11, TM2D1, MESTP1, ZNF836, TUBBP1, TRIM60, FTOP1, CTBP2P8, H1-1, GPRASP2, TPT1-AS1, SPATA31D4, MROH2B, SNRNP70, OR52B4, ATP9B, SPSB3,
THUMPD2, KHSRP, MAP3K5, MRPL38, VESTAR, MICA, OSMR-DT, DIP2A, IGDCC4, TOPAZ1, ZC3HAV1L, MIR1304, HSP90B3P, LINC02691, LDHAP3, MIR202, DUTP1, U2SURP, DPY19L2P2, RPL9P25, NUDT10, IGFBP4, RPL21P120, TRAPPC11, ZNF616,
ALG1L6P, TUBB8, RPL7P48, SEM1, ZNF257, MCCD1P2, PCIF1, ZSCAN31, INO80B, COX6CP1, R3HDM2, FRG2B, WDCP, STK11IP, IFI27L1, UQCRBP3, ATP5PBP6, SMYD5, TPT1, LIAS, MDN1, RPSAP54, REC114, PVT1, HAUS4,
ZNF275, TPM3P2, TRIM24, STAR, CYP11A1, CYP17A1, MTX3, SMC3, ZMYM4, IGFBP1, POLR1HASP, RWDD4, NUDT4, UBA52, BACC1, CTBP2P5, RPL3P10, NKAPP1, EIF4A3, ZNF77, HSD17B14, LIN9, CEP192, BEND5, PCGF3,
SPATA31E3P, CPED1, IZUMO4, EN2, GRIP2, LINC00313, SENP7, SNORD62A, C19orf44, ZHX2, RBBP7, TSHZ2, PARD3-DT, ZNF326, SNORD64, ARHGAP31-AS1, FGD4, SESN1, HLA-K, SCUBE1, LINC00863, PTGR3, METTL26, MAGEB1, DPPA3P2,
ARID1B, TAS2R43, TAS2R14, KDM6B, HTR1A, SMARCA1, FAM9C, HIGD1AP11, TMEM9B-AS1, IKZF4, PRPH2, RPL12P29, SYNGR1, TIPARP, SMURF1, IGHVII-74-1, RNA5SP450, HNRNPA1P51, CCDC170, BTF3P8, NRF1, RPS2P39, CNTLN, TAFA2, VAPA,
MAN2B2, ANKRD54, HSD3BP3, HTR7P1, RPL5P5, TMEM120A, RHOBTB2, PARP11, ZNF512, TRA2A, LAMA2, ADRB3, MIR4707, TULP2, FRA10AC1, SPEN, C4BPB, NPRL3, WFS1, ZNF559, CCNL2, HSPA8P19, SSRP1, USP6, ZPBP,
HFM1, ZNF517, SPACA6, WASF1, NDP-AS1, NUP160, ANKRD16, DVL2, JUNB, RNA5SP85, ZNF32, FAS, CREM, POM121C, FOXR2, PI4KAP1, NR4A3, MS4A15, KRT8P42, OR52B5P, MIR381HG, MRPS21P7, HSPA8P15, S100PBP, PSPC1,
TVP23CP1, NDUFA6-DT, EEF1B2, LEFTY2, MIR1256, CDK4, TNPO1P1, MATN1, AURKA, ZNF333, KLHDC2, COA1, MLLT6, AHCTF1P1, USP21, NCALD, DRD4, OR4F2P, ZNF630, ZNF540, ULK1, HNRNPMP1, GATA6, BRD7P3, IFT172,
ARMH4, HNRNPCP2, BOD1L1, CITED2, ESYT2, SOX12, EPYC, KIDINS220, SHF, SNAP47-AS1, IFT52, MAGED2, OR5B2, ZNF738, SKOR2, HNRNPA3P10, SLC16A4, FAHD2B, TXNRD3, TYW1, TAS2R6P, IFT122, LINC00315, SIDT2, NLRP13,
FAM90A24, CDRT15P2, EVC, RAET1M, SMARCC2, ZFAND5, LAS1L, KANSL1, EXOSC8, CCDC68, FXR1, TLR5, MEG9, BNC2, TRO, C1orf167, LENG1, LINC01839, NAE1, METTL16, TSPAN5, ZNF699, PI4KAP2, MIB2, ITM2A,
PTP4A1P1, HIVEP2, MED30, ZNF485, FOXRED2, USP42, ZNF761, KIAA1191, TPM3P9, SNHG10, TIMM9P2, KMT2A, PRR23E, CBX1P2, ZNF236, SYS1, SERHL2, TAF1C, SERHL, LMAN2L, NARS2, H2BW2, ZNF718, GUSBP11, TATDN1P1,
WDR91, PRIMPOL, RPL24P8, COL18A1-AS2, GTF2B, PITRM1-AS1, GANAB, TENT5A, ZNF708, MICOS10-NBL1, EAPP, XIST, XRCC1, CAND1, MIR433, RPL32P29, MIR421, ZPLD1, ANP32B, ZNF648, LAMP5, EIF3CL, INVS, CCT8L1P, RBIS,
SRP72P1, ITFG2, MOV10L1, PLIN5, SPRR2F, TMEM50B, SSR2, SGK1, ADCY10P1, ZNF136, CNBD1, H1-10, RAPGEF6, VPS13B, UCMA, ING5, THYN1, WEE2, PPIAP10, FZD3, MEX3D, RAB40A, INSR, UBE2L4, POLR2C,
BTNL2, ZFP37, MGARP, TNPO2, ERVW-2, ZNF135, RPL19P14, PAF1, PPIEL, MAU2, NGDN, TLE4, MTA3, RALGAPA1P1, TBKBP1, HERC2, CIC, PRMT5, SLC29A3, PCMTD1, TMEM31, DNAH2, PCDHB18P, IFNK, HELZ,
AJAP1, PLBD2, DMRTB1, TIRAP, MAGI2-AS3, GEMIN8, COL10A1, SLC25A36, PPIAP25, TAB1, TXNDC16, MIR5008, PHF3, APEX1, LINC00471, SH2D4A, EPHA6, ATF6B, ACSM1, OR52H2P, IRF2BPL, NIPAL2, RNA5SP244, PPP1R14BP5, SYCE2,
SF3B3, BSDC1, TMEM128, NTSR2, CBX1, HIGD1AP18, ZC3H7B, KDM1A, ECHDC2, LINC01933, GAPDHP51, PKD1P1, SETDB2, RBBP4P4, BET1L, HMGN2P25, POU6F1, GNL1, DKFZP434A062, ARMCX3-AS1, OCRL, EIF3D, CTDSP2, MIR4712, PEX6,
ZNF736, ZNF205, ZNF491, CLCN5, IGHEP1, CBX3P2, LINC00667, MTERF2, SNORD117, SHROOM2, C4BPAP2, FAM90A12, GPALPP1, SAFB2, HNRNPM, LINC02872, SPATA31D5P, WDR6, CHTF18, IGSF11-AS1, HERC5, ZNF391, SNORA21, UTS2B, MTA1,
PCDHGA3, PPP2CB, ZRANB3, FGF22, RANP8, OGG1, GOLGA8J, CCDC89, ABLIM1, GPATCH1, GSTM4, HIRIP3, RNMT, CELF5, TEDDM1, RBM5, SCARNA14, RPL17P22, TBCA, TRMT112, LRFN3, CBX1P4, LRIF1, ZNF677, CBY3,
GAPDHP70, GOLGA8A, TRMT13, CEP164, DACT1, LIPT1, TMEM8B, RAB42P1, PDCD7, MIR3671, IPO5, QSER1, RPL23AP50, NUP98, ZNF487, C8orf33, ZNF302, MSI2, SLC25A6P4, IRS1, AGPAT1, NAF1, KDM5C, AK4P3, SYNE1,
GAPDHP48, SMS, NLE1, ZSCAN25, ZNF558, DEFB108B, ZNF840P, MIR1181, TAS2R5, APPBP2, ATXN7, SH3GL1P1, SLC6A16, BPESC1, ARL13A, LRRC3, RPL23AP53, ATRX, ZSWIM5, SERPINE2, MDC1, LENG8, MYO15A, ZAR1L, AFF4,
UBIAD1, ZKSCAN2, CCNK, OR4M2, RWDD4P2, POFUT3, C6orf163, CCDC8, ATP1B1P1, N4BP2L2, SCAF11, STIM2, LINC02877, GLO1, RHBG, CTF1, CCNH, RPS4XP13, NICN1, TAF5, MED12, PRDM7, NDUFAF4P3, ADAMTS9-AS2, MMP17,
SETDB1, MISFA, HNRNPR, FIGN, FAM161A, PPRC1, SHMT1P1, SLC25A27, TMEM86A, TPM3P6, ZNF623, EPC2, FGD1, CICP16, CMTR1, FOXN3-AS1, ANKRD11, HNRNPA1P11, SNORA33, DSCAML1, ZNF771, RNA5SP467, FOXB1, WDR19, MUM1,
C1S, NCOA5, BTAF1, AP2A1, PAPOLA, LINC00882, LENEP, VPS28, PLA2G4B, NCAPH2, TAF1D, IZUMO1R, ABCA8, STARP1, MSANTD2P1, PODN, CHL1-AS2, ZFP62, RBM22, LZIC, CICP26, RBM4B, POGZ, NAA30, RRM2P2,
VDAC1P4, KLF2, CICP14, SNORA60, BMP8A, ZNF397, RPL36AP43, HNRNPA1P35, RPL36P19, ARL10, MTERF4, SUPT20H, NBPF8, PPP4R4, ENPP6, RHOU, GNG4, MYCNOS, CCDC97, MIR4700, C7orf25, MIR1271, SUSD4, GPX6, ZNF571,
UROC1, PKN2, FAM90A27P, PPP4R2, ZNF737, PCDHGB4, HSD17B1P1, ZNF460, ARHGAP33, LRRC61, OSGEPL1, GAPDHP15, MAF, HMGN1P33, RPL31P52, GOLGA8G, BBS1, ZNF570, MCHR1, GUSBP4, GMEB1, PRMT5-AS1, AKAP9, UIMC1, ZNF573,
DHX9, RALGAPA1, RPS28, ANKRD36B, SNX21, MIR3940, CBX2, ZNF594, OR51B4, TRPC1, CASP12, MYCLP1, CRAMP1, NASP, RBM19, CDON, MLLT1, ALG1L2, RBM26-AS1, TUBGCP2, ENTREP1, SLC6A21P, SPART, MYL6P4, GOLGA8M,
PCDHB19P, TAS2R20, COL18A1, MEX3B, TIMP2, LINC02912, COX11P1, SIK3-IT1, SCYL1, NTF3, PLEKHA4, SEPHS1P7, ZNF286B, GASK1B, WEE2-AS1, HNRNPA1P8, MATCAP1, RPL7AP71, PPAT, FTX, SLC40A1, FTH1P26, PRRC2A, SDHAP1, MIR574,
LINC00208, LHCGR, MIR770, KCNMB2, NIPBL, IGF1R, ST7-OT4, DCP1A, DNM1P47, PRDX3P3, EBLN2, MIR219A1, LDHAL6DP, CBARP, COX5BP7, DCUN1D4, LSS, UFC1, WBP1, RBFADN, FBXL12, NCBP2L, NAV3, ZNF3, PLXNA3,
PROCA1, PRP4K, KMT2C, TSSC2, SKINT1L, NCBP3, WT1-AS, SOS1, TCEAL3-AS1, ZFP41, CYP39A1, MAG, NPM1P9, RPL7P57, SNORD83B, DDB1, TMEM255A, GOLGA6L10, CA11, PITPNM3, PRDX2P2, RCCD1, APOBEC3F, HCRTR2, USP12-AS1,
RFC1, MIR555, NRN1L, TTC14, NEURL4, TRIM56, POMZP3, CCDC144NL, TCP1, ZC3H10, ACTR5, KIAA1958, ZNF784, EIF4A1P9, PPP1R1AP1, CCBE1, YWHAZP4, ANKRD36, PPATP1, BMP6, ARL17B, GUSBP2, SAP30L, DSTNP1, TBC1D3P1-DHX40P1,
RPS3AP34, SNORD23, HTR1E, ZBED8, IGSF11, BARHL2, FAM227B, ZNF322, CTNNAL1, MIR4723, ZNF334, AGO2, NUCLEOLIN, PAXIP1, TJAP1, GNG11, MIR1302-8, RBMX2P5, NUDT11, PTPRD, ICE2, MARK4, SNRPA, PRMT2, GIGYF1,
RNF212, ATXN2, ASNSD1, RAB34, OR51M1, ZNF29P, ABCC10, RPL5P18, NECTIN3-AS1, ZNF436, TRIM52, SNORD20, SS18, AMH, GEMIN8P2, ZFYVE16, OR7E2P, LSM14A, TMEM150C, SNORD10, SEMA6A-AS1, PPIAP20, NLRP14, CHST15, RPL19P21,
RPS7P15, BNIP3L, SCN7A, ZNF627, TMCO6, NME6, NRG2, ADAM12, PIP4K2B, PCDHGA2, SNORD102, LINC01533, TCERG1L, HMGN2, SRRM1P3, TBC1D17, ZNF253, ZP2, FRMPD3, LINC00924, OR9A1P, GLIPR1L1, QSOX1, EIF3KP2, TRIM16,
RAB30-DT, AMZ2P1, VN1R38P, RBM10, GAREM2, DPPA5P1, FOXO1, BTBD9-AS1, YAE1, RPUSD4, CICP3, FNIP1, APBA3, GAGE10, EP300, DNAJA1P3, FUZ, AQP11, FAM222A-AS1, OSTCP6, LRRC37B, FBXO46, EIF5AP2, SLC25A31, DDX50P1,
NDN, FANCM, DISC1, PPP4R1L, RBM23, PCDH11X, GPR135, SPATA7, RPS3AP2, ZC3H6, EPB41L2, MIER3, BGLAP, ARGFXP1, L3MBTL4, USP17L1, PKNOX2, PP13439, HAVCR1P1, SNORD32A, POFUT2, ZNF705EP, RAD51B, MIR4777, HMGN2P4,
ANKFY1, FAN1, SND1, THAP5P1, MEG8, MIR99AHG, SYAP1, ZNF793, FMC1, OR6C74, OR7E117P, FOXO6, CHML, PTK7, FANK1-AS1, ESRRAP2, ECM2, EEF1B2P2, NOP14-AS1, USP32P3, ZSCAN32, ZNF337, MEG3, TMED4, NOP58,
CPQ, TBC1D3, HS3ST3A1, HNMT, ZNF829, EZH1, FMR1, DVL3, RPL36AP45, GRK7, ZRANB2-DT, SLC25A5P8, MRM3P2, SNORD94, ILF3, DROSHA, ALDH1L1-AS2, TSBP1, HNRNPA1P4, DDX42, KARS1P2, OR7D1P, PDGFD, ID2, PCDHGB2,
EFCC1, CRTC3, SNORD127, CDC42-IT1, ZNF202, ZFP90, HNRNPA3P6, HSD11B1, MYG1, CYMP, BTD, SNORA46, NDUFAF4P4, KLHL15, LYRM9, SRSF3, ZNF839, FAM90A20, TGFBR3, PTGR2, GOLGA8IP, ST13P10, SNORA10, PPIHP1, SYCE1L
